Organism: Homo sapiens
Source: Enrichr library UK Biobank GWAS v1
Set type: genes mapped to variants associated with a trait
Resource: https://www.ukbiobank.ac.uk/tag/gwas/

Genes (9):
ADH1B EIF4E FOXP1 GCKR GPR139 KLB MAPT NSF PLEKHM1

Set: Frequency of drinking alcohol 20414
